GOBP_GLUTAMATE_RECEPTOR_CLUSTERING
Mus musculus, MSigDB 2026.2.Mm, GO biological process

glutamate receptor clustering

Exact source: GO:0097688

Members (21):
- Apoe (apolipoprotein E)
- Chrdl1 (chordin-like 1)
- Dlg4 (discs large MAGUK scaffold protein 4)
- Frrs1l (ferric-chelate reductase 1 like)
- Git1 (GIT ArfGAP 1)
- Glra3 (glycine receptor, alpha 3 subunit)
- Gria2 (glutamate receptor, ionotropic, AMPA2 (alpha 2))
- Grip2 (glutamate receptor interacting protein 2)
- Iqsec2 (IQ motif and Sec7 domain 2)
- Lrrtm4 (leucine rich repeat transmembrane neuronal 4)
- Nlgn1 (neuroligin 1)
- Nsf (N-ethylmaleimide sensitive fusion protein)
- Pick1 (protein interacting with C kinase 1)
- Ppfia1 (protein tyrosine phosphatase, receptor type, f polypeptide (PTPRF), interacting protein (liprin), alpha 1)
- Shank3 (SH3 and multiple ankyrin repeat domains 3)
- Shisa6 (shisa family member 6)
- Shisa7 (shisa family member 7)
- Slc7a11 (solute carrier family 7 (cationic amino acid transporter, y+ system), member 11)
- Snx27 (sorting nexin family member 27)
- Ssh1 (slingshot protein phosphatase 1)
- Zdhhc2 (zinc finger, DHHC domain containing 2)
